Organism: Mus musculus
Source: miEAA, miRPathDB GO Biological process mature

microRNAs (7):
mmu-miR-135b-5p, mmu-miR-582-5p, mmu-miR-135a-5p, mmu-miR-511-5p, mmu-miR-23b-3p, mmu-miR-23a-3p, mmu-miR-532-5p

microRNA set: DNA-templated transcription initiation
